# positive regulation of long-term neuronal synaptic plasticity

Organism: Mus musculus
Source: Gene Ontology annotations
Aspect: biological process
Evidence codes: IBA biological aspect of ancestor; IDA direct assay; IEA electronic annotation; IMP mutant phenotype; ISO sequence orthology; ISS sequence or structural similarity

A process that increases long-term neuronal synaptic plasticity, the ability of neuronal synapses to change long-term as circumstances require. Long-term neuronal synaptic plasticity generally involves increase or decrease in actual synapse numbers.

Genes annotated directly (11):
- Bdnf (brain derived neurotrophic factor): involved in, ISO
- Ephb2 (Eph receptor B2): acts upstream of or within, IMP PMID:11754836
- Fmr1 (fragile X messenger ribonucleoprotein 1): involved in, IBA; ISO
- Fxr1 (FMR1 autosomal homolog 1): involved in, IBA
- Fxr2 (FMR1 autosomal homolog 2): involved in, IBA
- Grm5 (glutamate receptor, metabotropic 5): involved in, ISO
- Kdr (kinase insert domain protein receptor): involved in, ISO
- Kit (Kit proto-oncogene receptor tyrosine kinase): involved in, ISO; IEA
- Neurl1a (neuralized E3 ubiquitin protein ligase 1A): involved in, IDA PMID:22153079; IBA
- Nptn (neuroplastin): involved in, ISS; ISO
- Shank3 (SH3 and multiple ankyrin repeat domains 3): involved in, IMP PMID:21167025

Identifier: GO:0048170
Synonyms: up regulation of long-term neuronal synaptic plasticity; up-regulation of long-term neuronal synaptic plasticity; upregulation of long-term neuronal synaptic plasticity
Parent terms: is a regulation of long-term neuronal synaptic plasticity; is a positive regulation of neurogenesis
